Organism: Danio rerio
Source: Gene Ontology annotations
Aspect: cellular component
Evidence codes: IBA biological aspect of ancestor; IEA electronic annotation; ISS sequence or structural similarity

Genes annotated directly (6):
- ccdc32 (coiled-coil domain containing 32): part of, ISS
- fcho1 (FCH and mu domain containing endocytic adaptor 1): is active in, IBA | located in, IEA
- si:ch211-204c21.1 (si:ch211-204c21.1): is active in, IBA
- picalmb (phosphatidylinositol binding clathrin assembly protein b): is active in, IBA | located in, IEA
- dab2 (DAB adaptor protein 2): is active in, IBA
- fcho2 (FCH and mu domain containing endocytic adaptor 2): is active in, IBA | located in, ISS; IEA

Genes annotated directly: located in, IEA (25):
ap1s3a, atat1, cttn, dnm1b, dnm1l, dnm3a, inpp5f, itsn1, ldlra, myo6a, myo6b, ocrl, picalma, rab35a, sgip1a, sgip1b, sh3bp4, sh3bp4a, si:ch211-176g13.8, si:ch211-200p22.4, si:dkey-16l2.16, tnk2a, tnk2b, vldlr, wu:fj42b12

Further genes annotated to more specific terms (10):
ap2a1 cltb cltcb cltca ap2m1b slc18a3b cltcl1 ap2m1a eps15l1a slc18a3a

GO term: clathrin-coated pit
A part of the endomembrane system in the form of an invagination of a membrane upon which a clathrin coat forms, and that can be converted by vesicle budding into a clathrin-coated vesicle. Coated pits form on the plasma membrane, where they are involved in receptor-mediated selective transport of many proteins and other macromolecules across the cell membrane, in the trans-Golgi network, and on some endosomes.
Identifier: GO:0005905
Synonyms: coated pit
Parent terms: is a membrane; part of endomembrane system
Child terms with annotated genes: clathrin coat of coated pit (10)
